microRNA set: ABCE1
Species: Homo sapiens
Database: miEAA, NPInter precursor

microRNAs (1):
- hsa-mir-30c-1
